Gene list: means
Species: Homo sapiens
Database: Harmonizome dataset GeneRIF Biological Term Annotations
Set type: biological term
Association: gene-biological term associations from literature-supported statements describing functions of genes
Measurement: association by literature curation

Genes (328):
ABCB1, ABL1, ADAM17, ADAMTS13, ADCY6, ADIPOQ, ADORA1, ADORA2A, ADORA2B, ADORA3, ADRB2, AICDA, AKT1, ALK, ANGPT1, APC, APOA1, APOE, ARF6, ATP2B4, AURKA, AXL, BAP1, BAX, BCHE,
BCL2L1, BCL6, BMP2, BMP6, BRAF, BRCA1, BSG, BST2, BTRC, CACYBP, CASP2, CASP3, CASP4, CCR7, CD200, CD200R1, CD4, CD40, CD63, CDH13, CDKN2A, CGA, CIITA, CIMIP1, CKB,
CLCN2, CLDN1, CNN1, CNR2, CPT1A, CREBBP, CRP, CRYAA, CTNNA3, CTNNB1, CXCL12, CXCR4, CXCR5, CYP2D6, DCD, DCT, DIABLO, DMD, DNAJC13, DNMT1, DOCK3, DPP4, DRD2, DRD3, E2F1,
EDN1, EDNRB, EGFR, EIF4E, ENTPD1, EPAS1, ERBB2, ERG, ESR1, ETV1, ETV4, F5, F8, FANCA, FBXW7, FCER1A, FDPS, FGF10, FGF23, FGFR3, FMR1, FOXE1, FOXO1, GATA1, GATC,
GGT2P, GJB2, GLS2, GPT, GSTZ1, GZMB, H1-10, H2AX, H3-4, HBA1, HBB, HGF, HIF1A, HIPK2, HK1, HK2, HK3, HLA-B, HMGA2, HNF4A, HOXD3, HP, HRAS, HSD17B2, HSPA1A,
HSPB6, HTR1A, ICOS, IFI16, IGF1, IGFBP7, IGHE, IKBKB, IL13, IL4, IL6, IL6ST, ING4, ITGA7, ITGB1, JAG1, JUN, KAT5, KCNE1, KCNH2, KCNK4, KCNQ1, KCNQ2, KDM1A, KIT,
KLK3, KLRC1, KRAS, LARP7, LCK, LCT, LGALS1, LGALS3, LILRB3, LIPC, LMO2, LRP1B, LRRK2, LY96, MAD2L1, MAOA, MAP3K14, MAPK1, MAPK3, MAPK8, MAPT, MAVS, MCL1, MDM2, MEN1,
MET, MIR210, MMP2, MMP9, MPO, MSH5, MTOR, MUC1, MYC, NEDD9, NEUROG3, NFKB1, NMT1, NMT2, NOD2, NOTCH1, NPHS1, NPM1, NPPB, NTRK2, NUCLEOLIN, PAF1, PAPPA, PARP1, PDE4A,
PDGFRA, PEG10, PGR, PIK3CA, PIK3CG, PIN1, PIP5K1C, PKD1, PKD2, PKLR, PLAT, PLAU, PLEKHG5, PLG, POU2F1, POU5F1, PPP1R2, PPP3CB, PRKACA, PRKCE, PRKD1, PRND, PROM1, PSIP1, PTAFR,
PTEN, PTGIR, PTGS2, PTPA, PTPN1, PTPRC, PTPRF, RACK1, RASSF1, RBM5, RCOR1, REL, RET, RHCE, RHD, RHOA, RICTOR, RIGI, RNF139, ROCK1, ROCK2, S100A4, SCAP, SCGB1A1, SCN4A,
SDCBP, SEC14L2, SERPINA6, SERPINE1, SERPINH1, SETD7, SGK1, SIAH1, SIRT1, SIRT5, SIRT6, SLC22A11, SLC22A3, SLC22A4, SLC22A5, SLC2A1, SLC2A2, SLC2A3, SLC2A4, SLC2A6, SLC2A8, SLC5A1, SLC6A4, SLC7A1, SLC7A2,
SLCO2B1, SLFN11, SNCA, SOD1, SP1, SPART, SREBF2, SSBP3, STAM2, STAT3, STMN1, SUDS3, SUMF1, TAL1, TBCE, TBCEL, TERF1, TERF2, TERT, TGFA, TGFB1, TGFB2, TIMP1, TIMP2, TLE1,
TLL2, TLN2, TLR2, TLR4, TNF, TNFRSF1A, TNFRSF8, TNNI3, TP53, TP63, TP73, TRAF6, TSPO, TTR, U2AF2, UBQLN1, USP17L9P, USP4, VASP, VCAN, VDAC1, VEGFA, VHL, WASL, WNT5A,
WWOX, YWHAG, YWHAZ
